Curated Gene Ontology annotations of one organism
Evidence codes: IDA direct assay

intracellular membrane-bounded organelle (cellular component, GO:0043231)
- CYP71D18 (Cytochrome P450 71D18): located in, IDA PMID:10415126

(S)-limonene 6-monooxygenase activity (molecular function, GO:0018675)
- CYP71D18: enables, IDA PMID:10415126

Organism: Mentha spicata
